GO term: cellular response to ergosterol
Species: Rattus norvegicus
Database: Gene Ontology annotations
Description: Any process that results in a change in state or activity of a cell (in terms of movement, secretion, enzyme production, gene expression, etc.) as a result of an ergosterol stimulus.
Identifier: GO:1901625
Parent terms: is a cellular response to sterol; is a cellular response to alcohol
Aspect: biological process
Evidence codes: ISO sequence orthology

Genes annotated directly (1):
- Dynap (dynactin associated protein): involved in, ISO
